Transcription factor: FOXP2 (forkhead box P2)
Species: Homo sapiens
Database: ChEA3 tissue library, upper GI
Content: genes co-expressed with the factor in samples of this tissue

Co-expressed genes (300):
CWC27, LCE2B, OR7E154P, CCNB2P1, CAV3, RSL24D1P8, SALL4P5, ASPA, LIX1L, RP11-196I18.3, RP11-777F6.3, RP11-641C17.2, RP11-686D22.3, SPARCL1, RP11-632K20.7, PDE6A, PLAC9, CNPY1, WI2-89927D4.1, NEXN, AEBP2, ROM1, CTD-2369P2.10, PDLIM3, FOXF1,
SCAI, RCN2, NAP1L1P3, PCDH18, ANKS1A, COXFA4, SPARC, RCBTB2, CNTN2, RDH8, OGN, ZNF385B, RPS7P5, GINS3, RPS27A, RBM26, TMEM98, LRRK2, SEC63P1, CTC-260E6.9, FBN2, B3GALNT1, SGCD, GLIPR2, ZC4H2,
SLC2A13, SPATS2L, MTRNR2L12, ZNF398, UNGP1, VIM, COL5A1, AC027612.6, IGF1, VSTM4, S100PBP, ZNG1B, SLIT2, CT45A7, SEPTIN7P2, PLPP5, PREPL, RP11-553N16.1, ZNF548, EDIL3, CDH11, RDX, SIPA1L2, CSRNP3, LIN7A,
RP11-468E2.4, CEP135, RP3-417G15.1, NFIA, LZIC, P3H1, L1TD1, COLEC12, TMEM263, MYOZ3, AC074019.2, HOMER3, CYP4F62P, DNAJB9, AMZ2P1, PTH1R, RNF168, CALU, AASDH, RP11-503N18.5, ZBTB3, HMGN1, BDH2, RPL17P33, TSC22D1,
COX7A1, LIG3, PRPF38B, ACTA2, ALG10B, APPL1, BAG2, COL1A2, ITGA8, IGFL2, SNRPE, PVRIG, RPS20, MFAP4, MATN2, TCF21, NECAB1, SUCLG2, ANTXR1, SPHK2, NSUN5P2, FKBP14, CCN1, FSD1L, RP11-333E13.4,
NDUFAF7, PCOLCE, LGALS1, FBN1, ST6GALNAC3, GPRASP1, CNIH1, NREP, RTL8C, PTRHD1, EMP3, TYW1B, HNRNPA0, NPIPP1, RUNX1T1, NGF, TLE4, HERC2P3, COL21A1, FSTL1, SNRPD1, MTPAP, SAP18, RPLP1, HSPE1P27,
BCHE, INAFM1, ROR1, VCAN, RP11-467M13.3, BRF2, ATP8A2P1, IL11RA, ERG28, RP11-478C6.6, RFC1, MTCYBP3, NR2F2, TSHZ2, SLC30A4, RANBP17, SDC2, ITM2A, NKX6-1, COQ6, BBS1, MCEE, UFM1, BMPR1A, ANKRD50,
COMMD10, FBLN1, HS6ST2, ERCC1, ZNF117, TRA2A, PBX3, AC005776.1, MYL6, PABPC4L, SEMA5A, BEX3, FAM117A, NAP1L1, SOWAHC, NDUFAF2, CALHM1, PTCH1, ALKBH6, ATP5MG, SNRPD3, ZNF891, FAM227B, GEMIN5, MPHOSPH6,
SRP72P2, NDN, ECHDC2, TCEAL9, MYOCD, RCAN2, TNN, AMD1P3, MESP2, FGF7, TAFA1, TRIQK, HEMK1, ZFHX4, TERF1, CCND2, CEACAM22P, GPM6B, CNKSR3, RPL9P2, FHL3, TET1, C9orf72, COX6C, RSPO3,
CYTL1, C5orf24, PHPT1, RNF150, NDFIP1, PRCD, FNTA, EFEMP2, FBXL7, PEG10, ZEB2, GALK1, GINS2, OSR2, CTB-85P21.1, TPSG1, NUS1, PTBP2, ZNF608, GNPTG, ELOVL3, SLC7A10, NAALAD2, CELF2, CD83,
FKBP15, GUSBP3, DLG2, ZNF204P, TBCA, NFIB, SMC2, RPAIN, MRPS18C, PLCZ1, MAPK7, RAB13, ELOB, CCDC8, GLMN, RP11-12A20.7, POLR2J, MAGED2, EDNRA, KIF26B, RBM25, MBNL2, RECK, COMMD6, NR2F1,
LRRC74A, BAZ2B, SNRNP27, DMBT1L1, RCN3, ZNRF1, PPP2R3A, SUMO2, MED29, MMP16, FAM133B, SNX27, SNX15, POLI, SERPINA10, SMYD2, QPRT, TMCO5B, ELN, HHIP, FLRT2, ZCCHC17, BEND6, CD63, SH3BGRL
